Transcription factor: OVOL3 (ovo like zinc finger 3)
Species: Homo sapiens
Database: ChEA3 tissue library, all tissues
Content: genes co-expressed with the factor in samples of this tissue

Co-expressed genes (300):
ASS1P5 RP11-747H7.1 GCNT2P1 MMP20 CICP19 ZNF562 RP11-1148O4.1 OFD1P17 CDC42EP3P1 RP11-420J11.1 RP4-738P11.4 MAN1A2P1 RBM17P2 TUBB8P1 MARK2P8 PPP1R8P1 AWAT1 VWC2 TMCC3 AC073135.8 CICP6 DUXAP1 CKBP1 RP11-298A10.1 GABRA6
SGCD COX4I1P1 FBXO47 RP11-641C17.4 CNGA1 CEP78 RP11-487I5.4 AC005758.1 OPN5 CTD-2012B7.1 SPHK2 RP11-479F13.1 SLC26A5 RP11-206P5.2 RPS15AP36 RP1-102G20.4 RPS4XP21 RP11-478H16.1 AC007679.4 CTD-3233P19.8 TDRD5 RP11-351O1.4 ACER2 SSX6P AEN
GDPD3 SDHDP6 LGI1 VAX1 ZNF969P PIWIL2 R3HDM2P2 B3GNT5 CTD-2353N24.1 TFAMP1 MTCYBP21 ZSCAN22 ZFYVE19 RPS20P4 ENPP7P14 RP11-345I18.4 CYP4F22 MGAT4D RP11-346J10.2 CFAP263 CTD-2372A4.1 GAL3ST2 C18orf63 TNN CCDC144A
TVP23BP1 IL5RA MRRF RP11-166J22.1 TMPRSS7 RP11-570L14.1 TSPYL6 SLCO5A1 ADAMTS20 CDC27P1 RP11-141P6.1 ADCY10P1 NANOGNB CDC27 SLC9A7P1 YAP1 CTD-2649C14.1 PKMP4 NIM1K SMPD4P1 RP11-1212A22.7 VN1R7P RP11-456N14.6 ZNF280C RPS23P5
HTR5A MYH16 RP11-306K13.1 AC139085.2 ALG13 SPATA45 RP11-61L23.2 VIT DMRTC2 NEBL C5orf63 MARVELD3 FMO1 NPIPB8 AP005901.1 NR5A2 CTD-2298J14.1 PPIAP32 ZNF780A FRRS1L RP11-927P21.12 TAT PHF8 DAOA SLC25A31
GRIK5 CCDC60 CPN1 RAD51AP2 PRR5-ARHGAP8 ZDHHC4P1 ZNF821 FKBP6 INCA1 PLSCR5 CCDC73 AC004381.6 GFRA3 KLHL6 RP11-723O4.3 SPO11 RP1-232L22__B.1 SPATA22 OXGR1 CCDC172 TEX13D LTO1 HERC5 DAGLB BNC1
SMAD4 HOXA11 DZIP3 RPS2P45 SLC5A6 HORMAD2 LYLDT1 PAN2 DRC7 CDKL1 MAJIN ZNF318 RP11-235D19.4 KIAA1671 ZC3H12B SNX31 PARP6 ABCC6P2 ALG10 SYCP1 RBM27 PTK2 VTI1BP1 CMKLR2 ZCWPW1
THSD1 MAP1LC3BP1 STK31 CDC27P3 SMC1B RP11-366M4.2 ADAD1 DCAF4L1 RNF212B TAS2R6P NOPCHAP1 CAMSAP1 SHBG CH507-216K13.1 ZNF541 SLC4A9 RP11-115M14.1 HSPE1P5 SYCP3 RP11-22C11.1 RP11-147I3.1 AC008592.3 SLC35G5 SYCE1 MTND5P19
CNGA4 TMEM192 CGB2 DMRTB1 RP11-101B14.1 NPIPB9 RP11-603B24.2 ZNF627 AC005251.3 RPL23AP36 ADCY8 UBE2Q1 ATP6V0A4 CR1L TOPAZ1 WDR87 VDAC2P2 FBXO24 ALG11 PKD1L1 MOV10L1 TCF7 PLEKHG4 RPS3AP50 EIF5
TDRD10 ZNF890P MSH4 RIBC2 UBE2D3P2 TRAPPC8 CDC42EP1 RP11-241F15.1 SPAG11A SLC25A3P1 SSX2B KLHL15 ZPBP2 C5orf47 RBM17P3 CEACAMP10 ST3GAL2 DNAAF9 MBTD1 PTPN20CP RP11-34P13.15 HEATR4 CNGB3 ELMOD3 RP11-339B21.8
ASNSP1 CNTN6 DDX4 PAIP1P1 C14orf39 SLC22A20P LRRC38 DHTKD1 TYW1B CTD-3088G3.8 TAFA4 SSX13P TOMM20P2 MORC1 KASH5 KAT14 GTF2A1L JADE3 AC138035.3 C4orf51 CEP63 SYCP2 CCDC125 TACR2 SUDS3
FAM241A DDX39A RP11-430C7.2 CCZ1 CXADRP3 BNIP3P42 ACVR1B PPARGC1A ANKRD61 RNLS TDRD9 HNRNPH1P3 HDAC6 LRBA AC069368.3 MSH5-SAPCD1 EFCAB3 IGSF5 SOSTDC1 MTRF1 ANKRD7 PHB1P19 BMS1P1 CCDC83 TGM5
